# cysteinyl-tRNA aminoacylation (GO:0006423)

Organism: Homo sapiens
Source: miEAA, GO Annotations indirect mature

microRNAs (6):
hsa-miR-155-5p hsa-miR-26b-5p hsa-miR-30a-5p hsa-miR-30d-5p hsa-miR-652-3p hsa-miR-92a-3p
